# regulation of cell adhesion mediated by integrin

Organism: Sus scrofa
Source: Gene Ontology annotations
Aspect: biological process
Evidence codes: IBA biological aspect of ancestor; IEA electronic annotation

Any process that modulates the frequency, rate, or extent of cell adhesion mediated by integrin.

Genes annotated directly (4):
- PLAU (plasminogen activator, urokinase): involved in, IBA
- LPXN (leupaxin): involved in, IEA
- EPHA8 (EPH receptor A8): involved in, IEA
- TESC (tescalcin): involved in, IBA; IEA

Further genes annotated to more specific terms (25):
- ACER2 (alkaline ceramidase 2)
- ADA (adenosine deaminase)
- ADAM9 (ADAM metallopeptidase domain 9)
- CD3E (CD3 epsilon subunit of T-cell receptor complex)
- CIB1 (calcium and integrin binding 1)
- CYP1B1 (cytochrome P450 family 1 subfamily B member 1)
- DPP4 (dipeptidyl peptidase 4)
- EPHA2 (EPH receptor A2)
- FERMT1 (FERM domain containing kindlin 1)
- FERMT3 (FERM domain containing kindlin 3)
- FOXC2 (forkhead box C2)
- HRG (histidine rich glycoprotein)
- JAM3 (junctional adhesion molecule 3)
- LIF (LIF interleukin 6 family cytokine)
- NEXMIF (neurite extension and migration factor)
- PIEZO1 (piezo type mechanosensitive ion channel component 1)
- PODXL (podocalyxin like)
- PTPN11 (protein tyrosine phosphatase non-receptor type 11)
- RAC3 (Rac family small GTPase 3)
- RET (ret proto-oncogene)
- SERPINE1 (serpin family E member 1)
- SKAP1 (src kinase associated phosphoprotein 1)
- SYK (spleen associated tyrosine kinase)
- TGFB2 (transforming growth factor beta 2)
- WNK1 (WNK lysine deficient protein kinase 1)

Identifier: GO:0033628
Synonyms: regulation of cell adhesion mediated by integrin complex
Parent terms: is a regulation of cell adhesion
Regulates: regulates cell adhesion mediated by integrin
Child terms with annotated genes: negative regulation of cell adhesion mediated by integrin (9); positive regulation of cell adhesion mediated by integrin (13); regulation of cell-cell adhesion mediated by integrin (8)
